# anterograde dendritic transport of mitochondrion (GO:0098972)

Organism: Mus musculus
Source: miEAA, GO Annotations indirect mature

microRNAs (10):
mmu-miR-381-3p mmu-miR-149-5p mmu-miR-539-3p mmu-miR-344d-3p mmu-miR-410-3p mmu-miR-344e-3p mmu-miR-669f-3p mmu-miR-466l-3p mmu-miR-7b-5p mmu-miR-136-5p
